Organism: Bos taurus
Source: Gene Ontology annotations
Aspect: biological process
Evidence codes: IBA biological aspect of ancestor; IEA electronic annotation; ISS sequence or structural similarity

Genes annotated directly (4):
- BAX (BCL2 associated X, apoptosis regulator): involved in, ISS; IBA
- CRIP1 (cysteine rich protein 1): involved in, ISS; IBA; IEA
- CASP9 (caspase 9): involved in, IBA; IEA
- PML (PML nuclear body scaffold): involved in, IBA; IEA

Genes annotated directly: involved in, IEA (8):
- SIRT1 (sirtuin 1)
- CHEK2 (checkpoint kinase 2)
- TOPORS (TOP1 binding arginine/serine rich protein, E3 ubiquitin ligase)
- SFN (stratifin)
- IKBKE (inhibitor of nuclear factor kappa B kinase subunit epsilon)
- FNIP2 (folliculin interacting protein 2)
- HIC1 (HIC ZBTB transcriptional repressor 1)
- E2F1 (E2F transcription factor 1)

Genes annotated directly: involved in, IBA (9):
- A0A3Q1LRT3
- ATM (ATM serine/threonine kinase)
- BCL2 (BCL2 apoptosis regulator)
- BCL2A1 (BCL2 related protein A1)
- BCL2L10 (BCL2 like 10)
- BCL2L2 (BCL2 like 2)
- F1MV39
- PRKDC (protein kinase, DNA-activated, catalytic subunit)
- UACA (uveal autoantigen with coiled-coil domains and ankyrin repeats)

Further genes annotated to more specific terms (12):
BAG6, CDIP1, DDIT4, DYRK2, EP300, HIPK1, HIPK2, PHLDA3, PYCARD, SNW1, TP53, TP63

GO term: intrinsic apoptotic signaling pathway in response to DNA damage
The series of molecular signals in which an intracellular signal is conveyed to trigger the apoptotic death of a cell. The pathway is induced by the detection of DNA damage, and ends when the execution phase of apoptosis is triggered.
Identifier: GO:0008630
Parent terms: is a DNA damage response; is a intrinsic apoptotic signaling pathway
Child terms with annotated genes: intrinsic apoptotic signaling pathway in response to DNA damage by p53 class mediator (14)
